Gene list: Bone marrow_CT2_CD14 monocyte
Species: Homo sapiens
Database: Harmonizome dataset HuBMAP ASCT+B Annotations
Link: http://purl.obolibrary.org/obo/CL_0001054
Set type: cell type
Association: gene-cell type associations from curated genetic association studies
Measurement: association by various assays and literature curation

Genes (11):
- CD19 (CD19 molecule)
- FCN1 (ficolin 1)
- CXCR4 (C-X-C motif chemokine receptor 4)
- VCAN (versican)
- S100A8 (S100 calcium binding protein A8)
- CD14 (CD14 molecule)
- CX3CR1 (C-X3-C motif chemokine receptor 1)
- CST3 (cystatin C)
- S100A9 (S100 calcium binding protein A9)
- NCAM1 (neural cell adhesion molecule 1)
- FCGR3B (Fc gamma receptor IIIb)
